# TYMP

Organism: Homo sapiens
Source: Enrichr library BioPlex 2017
Set type: proteins that physically interact with the named protein or belong to its complex
Resource: http://bioplex.hms.harvard.edu/

Genes (13):
CDK15 DDX19B GMCL1 GPATCH2L KHDC4 PDE4DIP PI4KA RBM24 SINHCAF SUSD3 TBC1D22B YJU2 ZSCAN20
